Relations of Homo sapiens C5orf15 in curated interaction databases, through Pathway Commons

C5orf15 interacts with APP (BioGRID) [PMID 21832049]; B3GAT1 (BioGRID) [PMID 34079125]; BRD1 (BioGRID) [PMID 31753913]; C4BPA (BioGRID) [PMID 33961781]; CFTR (IntAct) [PMID 36012204]; ELAVL1 (BioGRID) [PMID 19322201]; ELOVL5 (BioGRID) [PMID 34079125]; HULC (BioGRID) [PMID 32572027]; IL20RB (BioGRID) [PMID 26186194, 33961781]; KCNE3 (BioGRID) [PMID 33961781]; KCNK3 (IntAct) [PMID 36012204]; KRAS (IntAct/BioGRID) [PMID 30194290]; NRAS (IntAct/BioGRID) [PMID 30194290]; PTPRH (BioGRID) [PMID 28675297]; RNF4 (BioGRID) [PMID 29180619]; SDC3 (BioGRID) [PMID 28675297]; SLC1A1 (BioGRID) [PMID 33961781]; TGOLN2 (BioGRID) [PMID 35696571].